microRNA set: regulation of cytokine production involved in inflammatory response (GO:1900015)
Species: Mus musculus
Database: miEAA, GO Annotations mature

microRNAs (1):
- mmu-miR-155-5p
